# nuclear speck organization (GO:0035063)

Organism: Homo sapiens
Source: miEAA, GO Annotations indirect mature

microRNAs (145):
- hsa-miR-623
- hsa-miR-449a
- hsa-miR-6831-5p
- hsa-miR-3646
- hsa-miR-3944-5p
- hsa-miR-122b-5p
- hsa-miR-5584-3p
- hsa-miR-548t-3p
- hsa-miR-3714
- hsa-miR-4635
- hsa-miR-4804-3p
- hsa-miR-187-5p
- hsa-miR-4685-3p
- hsa-miR-4282
- hsa-miR-4279
- hsa-miR-195-5p
- hsa-miR-3180-5p
- hsa-miR-8485
- hsa-miR-7114-5p
- hsa-miR-98-5p
- hsa-miR-202-3p
- hsa-miR-4784
- hsa-miR-6849-3p
- hsa-miR-6780b-3p
- hsa-miR-221-3p
- hsa-miR-222-3p
- hsa-let-7b-5p
- hsa-miR-4786-5p
- hsa-miR-548at-3p
- hsa-miR-513a-3p
- hsa-let-7a-5p
- hsa-miR-4800-5p
- hsa-miR-27b-3p
- hsa-let-7d-5p
- hsa-miR-424-5p
- hsa-let-7c-5p
- hsa-miR-6893-3p
- hsa-miR-4310
- hsa-miR-181a-5p
- hsa-miR-8085
- hsa-miR-497-5p
- hsa-miR-525-5p
- hsa-miR-155-5p
- hsa-let-7f-5p
- hsa-miR-3927-3p
- hsa-miR-548ap-3p
- hsa-miR-4709-3p
- hsa-miR-488-5p
- hsa-miR-511-3p
- hsa-miR-148a-5p
- hsa-miR-143-5p
- hsa-miR-142-3p
- hsa-miR-1288-5p
- hsa-miR-933
- hsa-miR-4780
- hsa-miR-449c-5p
- hsa-miR-548aa
- hsa-miR-548as-3p
- hsa-miR-4287
- hsa-miR-548c-3p
- hsa-miR-4458
- hsa-miR-370-3p
- hsa-miR-6731-5p
- hsa-miR-3606-3p
- hsa-miR-3138
- hsa-miR-556-5p
- hsa-miR-4723-5p
- hsa-miR-34b-5p
- hsa-miR-2392
- hsa-let-7i-5p
- hsa-miR-4500
- hsa-miR-4306
- hsa-miR-34a-5p
- hsa-miR-128-3p
- hsa-miR-6894-5p
- hsa-miR-5197-3p
- hsa-miR-4318
- hsa-miR-3916
- hsa-miR-605-3p
- hsa-miR-513c-3p
- hsa-miR-520a-5p
- hsa-miR-216a-3p
- hsa-miR-2113
- hsa-miR-203a-3p
- hsa-miR-548v
- hsa-miR-185-5p
- hsa-miR-603
- hsa-miR-26a-1-3p
- hsa-miR-6838-5p
- hsa-miR-3681-3p
- hsa-miR-26a-2-3p
- hsa-miR-6740-3p
- hsa-miR-542-3p
- hsa-miR-186-5p
- hsa-miR-5694
- hsa-miR-3150b-3p
- hsa-miR-4773
- hsa-miR-3605-5p
- hsa-miR-548au-3p
- hsa-miR-449b-5p
- hsa-miR-513a-5p
- hsa-miR-877-5p
- hsa-let-7e-5p
- hsa-miR-489-3p
- hsa-miR-4783-5p
- hsa-miR-6870-5p
- hsa-miR-4716-3p
- hsa-miR-6794-5p
- hsa-miR-648
- hsa-miR-6502-3p
- hsa-miR-5680
- hsa-miR-7111-5p
- hsa-miR-15b-5p
- hsa-miR-3185
- hsa-miR-6859-5p
- hsa-miR-645
- hsa-miR-7157-5p
- hsa-miR-27a-3p
- hsa-miR-4468
- hsa-miR-34c-5p
- hsa-miR-2682-5p
- hsa-miR-6758-5p
- hsa-miR-3133
- hsa-miR-21-5p
- hsa-miR-1976
- hsa-miR-3175
- hsa-miR-4504
- hsa-miR-22-5p
- hsa-miR-3125
- hsa-miR-4644
- hsa-miR-16-5p
- hsa-miR-5698
- hsa-miR-15a-5p
- hsa-miR-1252-3p
- hsa-miR-4252
- hsa-miR-936
- hsa-miR-511-5p
- hsa-miR-6856-5p
- hsa-miR-7977
- hsa-miR-3177-5p
- hsa-miR-26b-5p
- hsa-miR-4720-3p
- hsa-miR-1827
- hsa-miR-548ay-3p
- hsa-let-7g-5p
